GO Biological Process Annotations 2023
Organism: Homo sapiens
Source: Harmonizome
curated annotations of genes with biological processes

## regulation of endodermal cell fate specification
Any process that mediates the specification of a cell into an endoderm cell. (Gene Ontology, GO_0042663)
Genes: DKK1, MESP1

## protein carboxylation
The addition of a carboxy group to a protein amino acid. (Gene Ontology, GO_0018214)
Genes: GGCX, VKORC1, VKORC1L1

## prolactin secreting cell differentiation
The process in which a relatively unspecialized cell acquires specialized structural and/or functional features of a prolactin secreting cell. A prolactin secreting cell is an acidophilic cell of the anterior pituitary that produces prolactin. (Gene Ontology, GO_0060127)
Genes: PITX2

## acetylcholine biosynthetic process
The chemical reactions and pathways resulting in the formation of acetylcholine, the acetic acid ester of the organic base choline. (Gene Ontology, GO_0008292)
Genes: CHAT, SLC44A4, SLC5A7

## heme oxidation
The chemical reactions and pathways resulting in the loss of electrons from one or more atoms in heme. (Gene Ontology, GO_0006788)
Genes: HMOX1, HMOX2

## lysine catabolic process
The chemical reactions and pathways resulting in the breakdown of lysine, 2,6-diaminohexanoic acid. (Gene Ontology, GO_0006554)
Genes: AASS, CRYM, HYKK, PIPOX, SLC25A21

## protein octanoylation
The modification of a protein amino acid by formation of an ester or amide with octanoic acid. (Gene Ontology, GO_0018190)
Genes: MBOAT4

## positive regulation of sulfur metabolic process
Any process that activates or increases the frequency, rate or extent of the chemical reactions and pathways involving sulfur or compounds containing sulfur. (Gene Ontology, GO_0051176)
Genes: ABCB7, CTNNB1, PSG1, PXYLP1, TCF7L2

## response to diacyl bacterial lipopeptide
Any process that results in a change in state or activity of a cell or an organism (in terms of movement, secretion, enzyme production, gene expression, etc.) as a result of a diacylated bacterial lipopeptide stimulus. (Gene Ontology, GO_0071724)
Genes: CD14, CD36, TLR2, TLR6

## positive thymic T cell selection
The process of sparing immature T cells in the thymus which react with self-MHC protein complexes with low affinity levels from apoptotic death. (Gene Ontology, GO_0045059)
Genes: CD3D, CD3E, CD3G, SHH, ZAP70

## regulation of synaptic vesicle recycling
Any process that modulates the frequency, rate or extent of synaptic vesicle recycling. (Gene Ontology, GO_1903421)
Genes: CDK5, GRIPAP1, PLAA, ROCK1, SNCA

## retinoic acid biosynthetic process
The chemical reactions and pathways resulting in the biosynthesis of retinoic acid, one of the three components that makes up vitamin A. (Gene Ontology, GO_0002138)
Genes: ALDH1A2, ALDH1A3, DHRS9

## cytosol to ERGIC protein transport
Genes: TMED10

## indolalkylamine biosynthetic process
The chemical reactions and pathways resulting in the formation of indolalkylamines, indole or indole derivatives containing a primary, secondary, or tertiary amine group. (Gene Ontology, GO_0046219)
Genes: AANAT, ASMT

## cellular response to peptidoglycan
Any process that results in a change in state or activity of a cell (in terms of movement, secretion, enzyme production, gene expression, etc.) as a result of a peptidoglycan stimulus. Peptidoglycan is a bacterial cell wall macromolecule. (Gene Ontology, GO_0071224)
Genes: DEFB124, RELA

## lipid droplet disassembly
Genes: KAT5, PLIN2, PLIN3, PNPLA2, PRKAA1, PRKAA2

## miRNA transport
Genes: HNRNPA2B1, TGFBR2, YBX1

## filtration diaphragm assembly
The aggregation, arrangement and bonding together of a set of components to form a filtration diaphragm, a specialized cell-cell junction found between the cells of the excretory system, which provides a barrier for filtration of blood or hemolymph. (Gene Ontology, GO_0036058)
Genes: NPHS1, PTPRO

## kidney mesenchymal cell proliferation
The multiplication or reproduction of cells, resulting in the expansion of a mesenchymal cell population in the kidney. (Gene Ontology, GO_0072135)
Genes: SHH, STAT1

## tripartite regional subdivision
Genes: FZD5, HOXD8, TBXT, TASOR, TBX3, CRIPTO

## negative regulation of macrophage proliferation
Genes: IL33

## carotenoid metabolic process
The chemical reactions and pathways involving carotenoids, tetraterpenoid compounds in which two units of 4 isoprenoid residues joined head-to-tail are themselves joined tail-to-tail. (Gene Ontology, GO_0016116)
Genes: BCO2

## regulation of pyrroline-5-carboxylate reductase activity
Any process that modulates the frequency, rate or extent of pyrroline-5-carboxylate reductase activity. (Gene Ontology, GO_1903167)
Genes: PARK7

## ventral midline determination
The regionalization process in which the area where the ventral midline will form is specified. (Gene Ontology, GO_0007371)
Genes: SMO

## 4-hydroxyproline catabolic process
The chemical reactions and pathways resulting in the breakdown of 4-hydroxyproline, C5H9NO3, a derivative of the amino acid proline. (Gene Ontology, GO_0019470)
Genes: ALDH4A1, GOT2, HOGA1, PRODH

## amino acid import
The directed movement of amino acids into a cell or organelle. (Gene Ontology, GO_0043090)
Genes: SH3BP4, SLC38A1, SLC38A2

## positive regulation of phospholipid scramblase activity
Any process that activates or increases the frequency, rate or extent of phospholipid scramblase activity. (Gene Ontology, GO_1900163)
Genes: PRKCD

## ureter urothelium development
The process whose specific outcome is the progression of the urothelium of the ureter over time, from its formation to the mature structure. The urothelium is an epithelium that makes up the epithelial tube of the ureter. (Gene Ontology, GO_0072190)
Genes: BMP4, OXSR1

## renal water transport
The directed movement of water (H2O) by the kidney. (Gene Ontology, GO_0003097)
Genes: AQP1, AQP6, HAS2, HYAL2

## oligopeptide import across plasma membrane
Genes: SLC15A1, SLC15A2, SLC15A3, SLC15A4

